Compound: GLUFOSFAMIDE
Species: Homo sapiens
Database: DGIdb

Targets (8):
- SLC2A1 (solute carrier family 2 member 1): TdgClinicalTrial
- SLC2A2 (solute carrier family 2 member 2): TdgClinicalTrial
- SLC2A3 (solute carrier family 2 member 3): TdgClinicalTrial
- SLC2A4 (solute carrier family 2 member 4): TdgClinicalTrial
- SLC2A5 (solute carrier family 2 member 5): TdgClinicalTrial
- SLC5A1 (solute carrier family 5 member 1): TdgClinicalTrial
- SLC5A2 (solute carrier family 5 member 2): TdgClinicalTrial
- SLC5A4 (solute carrier family 5 member 4): TdgClinicalTrial
